Organism: Caenorhabditis elegans
Source: WormEnrichr library GO Biological Process GeneRIF
Set type: genes linked to the term through PubMed papers that mention both

Genes (24):
- unc-10 (Rab-3-interacting molecule unc-10)
- ppk-3 (1-phosphatidylinositol-3-phosphate 5-kinase)
- lin-1 (ETS domain-containing protein)
- lin-28 (Protein lin-28)
- sma-10 (Leucine-rich repeats and immunoglobulin-like domains protein sma-10)
- egl-1 (Programmed cell death activator egl-1)
- daf-2 (Insulin-like receptor subunit beta;Protein kinase domain-containing protein;receptor protein-tyrosine kinase)
- sma-6 (Serine/threonine-protein kinase receptor sma-6)
- syd-1 (Rho GTPase-activating protein syd-1)
- cdc-25.1 (M-phase inducer phosphatase cdc-25.1)
- ced-9 (Apoptosis regulator ced-9)
- ced-3 (Cell death protein 3 subunit p17)
- catp-6 (Cation-transporting ATPase 13A3;Cation-transporting P-type ATPase N-terminal domain-containing protein;putative cation-transporting ATPase catp-6)
- egl-5 (Homeobox protein egl-5)
- dbl-1 (Protein dbl-1)
- daf-16 (Forkhead box protein O)
- syd-2 (Liprin-alpha)
- blmp-1 (B lymphocyte-induced maturation protein 1 homolog)
- dre-1 (F-box domain-containing protein;F-box protein dre-1)
- pdhk-2 (putative)
- asm-3 (Putative sphingomyelin phosphodiesterase asm-3;Sphingomyelin phosphodiesterase)
- sop-2 (Polycomb protein sop-2;SAM domain-containing protein)
- ced-4 (Cell death protein 4)
- age-1 (Phosphatidylinositol 3-kinase age-1)

Gene set: positive regulation of developmental growth (GO:0048639)
